Artery - Aorta Male 40-49
Homo sapiens, Enrichr library GTEx Tissues V8 2023

Set type: genes expressed above or below average in a tissue or tissue sample
Resource: https://gtexportal.org/home/

Up-regulated or higher (100):
- FAM180A (family with sequence similarity 180 member A)
- PDGFD (platelet derived growth factor D)
- OSR1 (odd-skipped related transcription factor 1)
- TBXA2R (thromboxane A2 receptor)
- GABRR1 (gamma-aminobutyric acid type A receptor subunit rho1)
- OGN (osteoglycin)
- HAUS7 (HAUS augmin like complex subunit 7)
- PCDH7 (protocadherin 7)
- FBLIM1 (filamin binding LIM protein 1)
- HMCN1 (hemicentin 1)
- MYO1D (myosin ID)
- CRISPLD1 (cysteine rich secretory protein LCCL domain containing 1)
- NAV2 (neuron navigator 2)
- PCDHB11 (protocadherin beta 11)
- SULF1 (sulfatase 1)
- FMOD (fibromodulin)
- NAV1 (neuron navigator 1)
- PID1 (phosphotyrosine interaction domain containing 1)
- PRKG1 (protein kinase cGMP-dependent 1)
- FGL2 (fibrinogen like 2)
- PRDM16 (PR/SET domain 16)
- ZNF385D (zinc finger protein 385D)
- TPH1 (tryptophan hydroxylase 1)
- LTBP2 (latent transforming growth factor beta binding protein 2)
- LDOC1 (LDOC1 regulator of NFKB signaling)
- ANO1 (anoctamin 1)
- CNTN4 (contactin 4)
- LGR6 (leucine rich repeat containing G protein-coupled receptor 6)
- TNFRSF11B (TNF receptor superfamily member 11b)
- PTGIR (prostaglandin I2 receptor)
- ANTXR1 (ANTXR cell adhesion molecule 1)
- FBLN5 (fibulin 5)
- THBS2 (thrombospondin 2)
- CDH13 (cadherin 13)
- GDF7 (growth differentiation factor 7)
- FIBIN (fin bud initiation factor homolog)
- PLD5 (phospholipase D family member 5)
- FRZB (frizzled related protein)
- FOXC2 (forkhead box C2)
- OMD (osteomodulin)
- LTBP1 (latent transforming growth factor beta binding protein 1)
- TC2N (tandem C2 domains, nuclear)
- NOX4 (NADPH oxidase 4)
- ITGA11 (integrin subunit alpha 11)
- KCNK17 (potassium two pore domain channel subfamily K member 17)
- C1QTNF8 (C1q and TNF related 8)
- PDGFA (platelet derived growth factor subunit A)
- ADAMTSL3 (ADAMTS like 3)
- EXT1 (exostosin glycosyltransferase 1)
- KALRN (kalirin RhoGEF kinase)
- KCNK15 (potassium two pore domain channel subfamily K member 15)
- MYH9 (myosin heavy chain 9)
- COL14A1 (collagen type XIV alpha 1 chain)
- C8orf34 (chromosome 8 open reading frame 34)
- LOXL1 (lysyl oxidase like 1)
- AEBP1 (AE binding protein 1)
- MGP (matrix Gla protein)
- KANK1 (KN motif and ankyrin repeat domains 1)
- NXPH3 (neurexophilin 3)
- ITGA10 (integrin subunit alpha 10)
- PXDC1 (PX domain containing 1)
- LTBP3 (latent transforming growth factor beta binding protein 3)
- ITGA8 (integrin subunit alpha 8)
- ADRA1D (adrenoceptor alpha 1D)
- CD151 (CD151 molecule (Raph blood group))
- BGN (biglycan)
- PKD2 (polycystin 2, transient receptor potential cation channel)
- SOST (sclerostin)
- HAPLN3 (hyaluronan and proteoglycan link protein 3)
- PRDM6 (PR/SET domain 6)
- SMOC2 (SPARC related modular calcium binding 2)
- LIMS4 (LIM zinc finger domain containing 4)
- ST6GAL2 (ST6 beta-galactoside alpha-2,6-sialyltransferase 2)
- GAS6 (growth arrest specific 6)
- EFEMP1 (EGF-like fibulin extracellular matrix protein 1)
- VCAN (versican)
- NPR1 (natriuretic peptide receptor 1)
- MYH10 (myosin heavy chain 10)
- SUSD5 (sushi domain containing 5)
- PLS3 (plastin 3)
- ADRA2C (adrenoceptor alpha 2C)
- MRAP2 (melanocortin 2 receptor accessory protein 2)
- CPXM2 (carboxypeptidase X, M14 family member 2)
- IGFBP2 (insulin like growth factor binding protein 2)
- ADRA1B (adrenoceptor alpha 1B)
- ELN (elastin)
- ITGB5 (integrin subunit beta 5)
- PTGIS (prostaglandin I2 synthase)
- MEGF6 (multiple EGF like domains 6)
- SCUBE3 (signal peptide, CUB domain and EGF like domain containing 3)
- MFAP4 (microfibril associated protein 4)
- FOXC1 (forkhead box C1)
- MFGE8 (milk fat globule EGF and factor V/VIII domain containing)
- SOD3 (superoxide dismutase 3)
- MAN2B2 (mannosidase alpha class 2B member 2)
- WWP2 (WW domain containing E3 ubiquitin protein ligase 2)
- THSD7B (thrombospondin type 1 domain containing 7B)
- IGFBP7 (insulin like growth factor binding protein 7)
- MICAL2 (microtubule associated monooxygenase, calponin and LIM domain containing 2)
- COL21A1 (collagen type XXI alpha 1 chain)
